Organism: Homo sapiens
Source: ChEA3 tissue library, liver
Content: genes co-expressed with the factor in samples of this tissue

Co-expressed genes (299):
RP11-578F21.4, RP11-483E23.2, ANKRD30A, NXPH1, MLLT6, RP11-560O20.1, ERBB2, RP11-2G17.1, FGF7P1, PHF12, CDK12, GOLGA8F, SSH2, FBXL20, TMEM63C, MUC6, PIP4K2B, ANKRD30B, ALDH3B2, GRIK1, SUSD2, MTCYBP28, GPR179, TRAF4, IKBKB,
VN1R53P, ZNF209P, RSKR, PROCA1, TPO, CFAP53P1, GIT1, RP11-184J23.2, MED1, BLTP2, PCGF2, SEPHS1P1, OR52X1P, AC006449.1, AC006449.2, TFAP2A, CYP4Z2P, KRT18P47, NUP155, RP11-97N10.1, IRGM, CPLANE1, NUFIP2, RPS20P22, LASP1,
RAD9A, RP11-64C12.7, PGAP3, STARD3, PDZD2, FAM222B, N4BP3, OR2W6P, NLK, TMEM161BP1, BTG3P1, GREB1, MYO18A, ESR2, SUPT6H, FGFR1, C1QBPP2, POTEI, LA16C-431H6.6, ZNF98, PKNOX2, SLC25A39P1, PROB1, KAT6A, ATAD5,
SYNE2, RP11-747H7.1, KRTAP12-4, GLRA3, RP11-823P9.3, OR4K12P, ATP8A2P1, RAB6C, DPRXP4, LMX1B, HLA-V, RP11-82O19.2, GOSR1, WSB1, TULP4, ESRRB, RP11-684B2.5, AC012513.4, RASEF, KMT2D, ARHGAP40, DROSHA, ITIH6, RP1-272E8.2, RP11-93I21.2,
RP11-114M1.3, HNRNPA1P14, TEFM, FAM220BP, ZC3H14, KB-1562D12.2, GRPR, PHKBP1, TFAP2B, PCDHB9, LLNLR-304A6.2, POM121L6P, SRCIN1, SPDYE16, CTD-2046J7.1, OFD1P17, GRAMD4P8, ABCC12, NSD3, TAOK1, RBM22P1, NLRP5, MTCL2, CAPN13, RP11-346M5.1,
HOXC8, CRLF3, RP11-47G4.1, GRIK3, ARFGEF3, GRB7, WDR70, FUCA1P1, RP11-173M1.3, MSH4, ANKRD30BP1, NPBWR2, ELAPOR1, POLR2J3, SPDYE3, RP4-808O4.2, YJEFN3, RP11-268G12.2, SRCAP, MYO6, MCF2L, PCDHGA5, ANGEL1, RP11-274B21.2, LINC03042,
GAMTP2, FAM174B, VN1R35P, NR2F2, OR4P1P, OR4H6P, RP11-1023L17.2, CYTH2, RP11-797H7.1, ZNF91, SPDEF, COPS8P2, NUTM2B, ADAP2, RP11-191A15.1, IRX5, AC018865.5, RP11-163O19.3, LLNLF-176F2.1, GFRA1, AC007040.11, CHIT1, ZBTB25, MBD6, ERAL1,
SPDYE2, ARHGAP8, RP11-338L22.3, RP11-457D20.1, INPP5J, CAP2P1, AKAP5, ORC4, POMT2, IQCB2P, NANOGP7, OR2W2P, RAB6C-AS1, AC004813.1, SBK1, TACC1P1, EML5, FLOT2, C1orf159, KCTD9P5, RP11-325O24.1, FAM47A, INPP4B, RP11-85L21.5, SLC4A8,
OR1B1, POLN, MARK2, SRRM4, NBEAL2, OR5C1, PRDM2, SIDT1, RP11-535I24.2, RP11-456A14.1, ASTN2, CLPSL1, KRTAP4-16, TBC1D8B, CICP27, TNFAIP1, SOCS7, RP1-203C2.2, RP11-432M8.14, RP11-63A23.2, ZNF609, RPL9P30, AP3M2, WASH5P, AC073065.3,
SLC5A8, LRRTM4, MAK, CACYBPP3, RP11-315O8.1, SPTLC2, TCAP, ANKRD18A, HID1, POTED, YLPM1, TBC1D3P5, RP11-49K24.9, DSP, TRMT10B, AC017081.1, AC017081.3, RP11-33O4.2, ZNF431, USP17L22, GNRHR2, GOLGA2P6, SPATA31G1, OR4K7P, PCDHGB1,
ZNF793, DOP1B, DCAF10, ZNF785, SEMA4C, NSRP1, ZNF107, KLF8, NEDD4, SPDYE19P, PLEKHS1, PCDHGB3, ZNF649, MTCO1P23, RUNX1, NUTM2G, RP11-124L9.1, RP11-402K9.1, IZUMO2, LARP1P1, SPACA6, MYH15, RPL7P28, SLC35E3, RP11-308D16.2,
ZNF99, CTC-352P4.1, SIPA1L3, PPFIA1, RP11-10O17.1, RP11-231C14.4, MIEN1, TMEM212, ZNF595, RP11-468E2.4, RP11-680E19.1, RP11-311D14.1, GATA3, SLC9A4, PROM2, RP11-162I7.2, RP11-153M7.3, PCDHGB8P, SARM1, NUMA1, STAG3, CASZ1, PTPN21, PEX26

Transcription factor: ZMAT4 (zinc finger matrin-type 4)
